Cell type: T follicular helper cells
Species: Homo sapiens
Database: PanglaoDB
Organ: Immune system
Germ layer: Mesoderm

Canonical markers (3):
- ICOS (inducible T cell costimulator)
- P2RX7 (purinergic receptor P2X 7)
- CD200 (CD200 molecule)

Other markers (10):
- BCL6 (BCL6 transcription repressor)
- CD3D (CD3 delta subunit of T-cell receptor complex)
- CD4 (CD4 molecule)
- CD40LG (CD40 ligand)
- CD84 (CD84 molecule)
- CXCR5 (C-X-C motif chemokine receptor 5)
- IL6R (interleukin 6 receptor)
- PDCD1 (programmed cell death 1)
- SLAMF1 (signaling lymphocytic activation molecule family member 1)
- TNFSF4 (TNF superfamily member 4)
